FK506 binding
Homo sapiens, miEAA, miRPathDB GO Molecular function mature

microRNAs (2):
hsa-miR-93-3p, hsa-miR-328-3p
